# MP:0008908 increased total fat pad weight

Organism: Mus musculus
Source: Enrichr library MGI Mammalian Phenotype 2017
Set type: genes associated with a phenotype

Genes (11):
Alox5, Bmal1, CCL13, Fshr, Il18, Lpl, Mecp2, Oca2, Prox1, Rdh16, Sat1
